immature macula
Danio rerio, Alliance of Genome Resources curated wild-type expression

Is an otic sensory epithelium that will develop into the mature macula.

Identifier: ZFA:0001095
Synonyms: immature maculae; immature sensory patch; immature sensory patches
Parent terms: is a anatomical entity; is a otic sensory epithelium; part of otic vesicle
Child terms with annotated genes: immature anterior macula (13); immature posterior macula (8)
Aspect: zebrafish anatomy

Genes expressed here (5):
- cobl (cordon-bleu WH2 repeat protein): (Pharyngula:Prim-5, RNA in situ) PMID:21129373
- dla (deltaA): (Pharyngula:High-pec, RNA in situ) PMID:9806913; (Pharyngula:Prim-15, RNA in situ) PMID:9806913
- dld (deltaD): (Pharyngula:Prim-15, RNA in situ) PMID:9806913; (Pharyngula:High-pec, RNA in situ) PMID:9806913
- fat1a (FAT atypical cadherin 1a): (Larval:Day 4, RNA in situ) PMID:15749076
- pax2a (paired box 2a): (Pharyngula:Prim-15, RNA in situ) PMID:15898063

Further genes annotated to more specific terms (12):
atoh1a, atoh1b, atp1b2b, dacha, dlb, eya4, igfbp3, jag2b, myo7aa, ncs1a, otx1, sox2
